Organism: Homo sapiens
Source: Probes & Drugs

Targets (4):
- CYP2C9 (cytochrome P450 family 2 subfamily C member 9): biochemical pActivity 5.0
- CYP3A4 (cytochrome P450 family 3 subfamily A member 4): biochemical pActivity 4.62
- SCN5A (sodium voltage-gated channel alpha subunit 5): biochemical pActivity 5.06; cellular pActivity 5.06
- SCN9A (sodium voltage-gated channel alpha subunit 9): biochemical pActivity 6.7; cellular pActivity 6.7

Compound: PD192343
